Organism: Homo sapiens
Source: Gene Ontology annotations
Aspect: biological process
Evidence codes: IEA electronic annotation; ISS sequence or structural similarity

Genes annotated directly (2):
- SOX13 (SRY-box transcription factor 13): involved in, ISS; IEA
- SOX6 (SRY-box transcription factor 6): involved in, ISS

GO term: spinal cord oligodendrocyte cell differentiation
The process in which neuroepithelial cells in the neural tube acquire specialized structural and/or functional features of oligodendrocytes. Oligodendrocytes are non-neuronal cells. The primary function of oligodendrocytes is the myelination of nerve axons in the central nervous system. Differentiation includes the processes involved in commitment of a cell to a specific fate.
Identifier: GO:0021529
Parent terms: is a cell differentiation in spinal cord; is a oligodendrocyte differentiation
